microRNA: hsa-miR-192
Species: Homo sapiens
Database: miRecords validated targets

Validated targets (3):
- DHFR (dihydrofolate reductase): PMID 19088023
- RB1 (RB transcriptional corepressor 1): PMID 21511813
- WNK1 (WNK lysine deficient protein kinase 1): PMID 20813867
